microRNA set: intracellular oxygen homeostasis (GO:0032364)
Species: Mus musculus
Database: miEAA, GO Annotations indirect mature

microRNAs (27):
mmu-miR-101a-3p, mmu-miR-101b-3p, mmu-miR-106a-5p, mmu-miR-107-3p, mmu-miR-1192, mmu-miR-1195, mmu-miR-129-5p, mmu-miR-144-3p, mmu-miR-17-3p, mmu-miR-17-5p, mmu-miR-199a-5p, mmu-miR-20a-5p, mmu-miR-20b-5p, mmu-miR-210-3p, mmu-miR-21a-5p, mmu-miR-3065-5p, mmu-miR-3082-5p, mmu-miR-3089-5p, mmu-miR-31-5p, mmu-miR-335-3p, mmu-miR-466l-3p, mmu-miR-495-3p, mmu-miR-5101, mmu-miR-668-3p, mmu-miR-713,
mmu-miR-759, mmu-miR-7b-5p
